microRNA: mmu-miR-6370
Species: Mus musculus
Database: DIANA-TarBase v9

Targets supported by HITS-CLIP (1):
Sri
